GO term: response to stress
Species: Caenorhabditis elegans
Database: Gene Ontology annotations
Description: Any process that results in a change in state or activity of a cell or an organism (in terms of movement, secretion, enzyme production, gene expression, etc.) as a result of a disturbance in organismal or cellular homeostasis, usually, but not necessarily, exogenous (e.g. temperature, humidity, ionizing radiation).
Identifier: GO:0006950
Parent terms: is a response to stimulus
Child terms with annotated genes: response to hypoxia (27); defense response (506); response to osmotic stress (40); response to oxidative stress (97); response to sterol depletion (2); response to heat (80); response to cold (3); response to water deprivation (1); response to wounding (25); negative regulation of translational initiation in response to stress (2); cellular response to stress (554); multicellular organismal response to stress (1); response to anoxia (2); response to topologically incorrect protein (207); response to starvation (60); response to hyperoxia (3); response to caloric restriction (4); stress response to metal ion (22)
Aspect: biological process
Further genes annotated only to more specific terms: 1162
Evidence codes: IBA biological aspect of ancestor; IEA electronic annotation; IMP mutant phenotype

Genes annotated directly (1):
- mcp-1 (GDP-D-glucose phosphorylase 1): involved in, IMP PMID:31968056; IBA

Genes annotated directly: involved in, IEA (44):
cul-1, cul-6, cup-2, daf-12, dcr-1, der-2, epi-1, F11F1.1, F44E5.4, F44E5.5, gpa-1, gpa-2, gpa-3, gst-1, gst-10, gst-23, gst-25, gst-41, hsp-1, hsp-110, hsp-6, hsp-70, jkk-1, lgg-2, lys-1,
lys-10, lys-2, lys-3, lys-4, lys-5, lys-6, lys-7, lys-8, mek-1, mek-2, mkk-4, nhr-48, odr-3, ola-1, pcm-1, pink-1, png-1, sek-6, stc-1

Genes annotated directly: involved in, IBA (5):
kreg-1, F53A9.1, F53A9.7, F53A9.6, F22H10.2
